HSPA7 (Homo sapiens): relations recorded in curated interaction databases (part 2 of 2)

HSPA7 interacts with MAPRE2 (BioGRID) [PMID 33961781]; MAPT (BioGRID) [PMID 23271055, 23554879, 33961781]; MARCKSL1 (BioGRID) [PMID 32687490]; MARS1 (BioGRID) [PMID 35831314]; MAT2A (BioGRID) [PMID 32687490, 35831314]; MATR3 (BioGRID) [PMID 29511296, 29884807]; MAVS (BioGRID) [PMID 32687490]; MAX (BioGRID) [PMID 20946988]; MB21D2 (BioGRID) [PMID 33961781]; MBNL1 (BioGRID) [PMID 33961781]; MCCC1 (BioGRID) [PMID 32687490]; MCL1 (BioGRID) [PMID 23341456]; MCM2 (BioGRID) [PMID 25963833]; MCM5 (BioGRID) [PMID 25963833, 32687490]; MCM6 (BioGRID) [PMID 32687490]; MCM7 (BioGRID) [PMID 32687490]; MCRIP2 (BioGRID) [PMID 33961781]; MDH1 (BioGRID) [PMID 32687490]; MDH2 (BioGRID) [PMID 32687490]; ME2 (BioGRID) [PMID 32687490]; MED12 (BioGRID) [PMID 27684187]; MEPCE (BioGRID) [PMID 29845934]; MERTK (BioGRID) [PMID 35384245]; MET (BioGRID) [PMID 35384245]; METAP1 (BioGRID) [PMID 32687490].
HSPA7 interacts with METTL14 (BioGRID) [PMID 29507755]; METTL18 (BioGRID) [PMID 23349634]; METTL21A (BioGRID) [PMID 23349634, 33961781]; METTL3 (BioGRID) [PMID 29507755]; MID1IP1 (BioGRID) [PMID 33961781]; MISP (BioGRID) [PMID 32687490]; MLST8 (BioGRID) [PMID 33961781]; MME (BioGRID) [PMID 17342744]; MOB4 (BioGRID) [PMID 33961781]; MOGS (BioGRID) [PMID 32687490]; MRC2 (BioGRID) [PMID 32687490]; MRE11 (BioGRID) [PMID 32687490]; MRPL12 (BioGRID) [PMID 32687490]; MRPS18B (BioGRID) [PMID 32687490]; MRPS23 (BioGRID) [PMID 32687490]; MRPS28 (BioGRID) [PMID 32687490]; MRTFA (BioGRID) [PMID 33961781]; MRTFB (BioGRID) [PMID 32687490, 33961781]; MSH6 (BioGRID) [PMID 32687490]; MSR1 (BioGRID) [PMID 11785981]; MST1R (BioGRID) [PMID 35384245]; MSX2 (BioGRID) [PMID 35356984]; MT-ATP6 (BioGRID) [PMID 32687490]; MTA2 (BioGRID) [PMID 32687490]; MTAP (BioGRID) [PMID 32687490].
HSPA7 interacts with MTF1 (BioGRID) [PMID 28416769]; MTNAP1 (BioGRID) [PMID 35271311]; MTUS1 (BioGRID) [PMID 32687490]; MUSK (BioGRID) [PMID 35384245]; MVD (BioGRID) [PMID 32687490]; MVP (BioGRID) [PMID 32687490]; MXRA7 (BioGRID) [PMID 32687490]; MYBPC2 (BioGRID) [PMID 23414517]; MYC (BioGRID) [PMID 21150319, 35013218, 36424410]; MYCN (BioGRID) [PMID 35013218]; MYG1 (BioGRID) [PMID 32687490]; MYH10 (BioGRID) [PMID 32687490]; MYH9 (BioGRID) [PMID 22939629, 32687490]; MYL12A (BioGRID) [PMID 35831314]; MYL12B (BioGRID) [PMID 32687490]; MYLK2 (BioGRID) [PMID 31980649]; MYO1C (BioGRID) [PMID 32687490]; MYOF (BioGRID) [PMID 32687490]; MYSM1 (BioGRID) [PMID 17707232]; MYZAP (BioGRID) [PMID 33961781]; MZT2A (BioGRID) [PMID 33961781]; MZT2B (BioGRID) [PMID 33961781]; N4BP2 (BioGRID) [PMID 33961781]; NAA15 (BioGRID) [PMID 32687490]; NAA25 (BioGRID) [PMID 32687490].
HSPA7 interacts with NAA40 (BioGRID) [PMID 33916271]; NAB2 (BioGRID) [PMID 32687490]; NACA (BioGRID) [PMID 32687490]; NAE1 (BioGRID) [PMID 32687490]; NANP (BioGRID) [PMID 32687490]; NAP1L4 (BioGRID) [PMID 32687490]; NAPG (BioGRID) [PMID 32687490]; NASP (BioGRID) [PMID 32687490]; NCAPH (BioGRID) [PMID 32687490]; NCBP1 (BioGRID) [PMID 35831314]; NCBP3 (BioGRID) [PMID 34079125]; NCL (BioGRID) [PMID 32687490, 35831314]; NCOR1 (BioGRID) [PMID 33961781]; NCOR2 (BioGRID) [PMID 32687490]; NDN (BioGRID) [PMID 32529326]; NDRG2 (BioGRID) [PMID 33961781]; NDUFA2 (BioGRID) [PMID 32687490]; NDUFV3 (BioGRID) [PMID 32687490]; NECTIN2 (BioGRID) [PMID 32687490]; NEDD1 (BioGRID) [PMID 23443559, 33961781]; NEDD8 (IntAct/BioGRID) [PMID 21145461, 34642328]; NEK8 (BioGRID) [PMID 26638075]; NEXN (BioGRID) [PMID 32687490]; NFATC2 (BioGRID) [PMID 27637333]; NFKB1 (BioGRID) [PMID 32687490].
HSPA7 interacts with NFKBIE (BioGRID) [PMID 32687490]; NFX1 (BioGRID) [PMID 17267499, 31059266]; NGLY1 (BioGRID) [PMID 32687490]; NHLRC2 (BioGRID) [PMID 30397336]; NHP2 (BioGRID) [PMID 32687490]; NINL (BioGRID) [PMID 26638075]; NME1 (BioGRID) [PMID 31980649]; NME2 (BioGRID) [PMID 31980649]; NME3 (BioGRID) [PMID 32687490]; NME7 (BioGRID) [PMID 32687490]; NMRAL1 (BioGRID) [PMID 31796584]; NNMT (BioGRID) [PMID 32687490]; NNT (BioGRID) [PMID 32687490]; NOC3L (BioGRID) [PMID 32687490]; NOLC1 (BioGRID) [PMID 32687490]; NONO (BioGRID) [PMID 22939629, 32687490]; NOP2 (BioGRID) [PMID 32687490]; NOP58 (BioGRID) [PMID 32687490]; NPEPPS (BioGRID) [PMID 32687490]; NPHP4 (BioGRID) [PMID 26638075]; NPLOC4 (BioGRID) [PMID 32687490]; NPM1 (BioGRID) [PMID 32687490, 34079125]; NR2C2 (BioGRID) [PMID 30463901]; NR3C1 (BioGRID) [PMID 12093808, 32687490]; NR4A1 (BioGRID) [PMID 33087562].
HSPA7 interacts with NSFL1C (BioGRID) [PMID 22863883]; NSRP1 (BioGRID) [PMID 35831314]; NTM (BioGRID) [PMID 32687490]; NTMT1 (BioGRID) [PMID 32687490]; NTRK1 (BioGRID) [PMID 25921289, 35384245]; NTRK2 (BioGRID) [PMID 35384245]; NTRK3 (BioGRID) [PMID 35384245]; NUCKS1 (BioGRID) [PMID 32687490]; NUDC (BioGRID) [PMID 32687490]; NUDCD1 (BioGRID) [PMID 32687490]; NUDCD2 (BioGRID) [PMID 32665550]; NUDT21 (BioGRID) [PMID 32687490]; NUDT3 (BioGRID) [PMID 33961781]; NUDT4 (BioGRID) [PMID 32687490]; NUDT5 (BioGRID) [PMID 32687490]; NUMB (BioGRID) [PMID 32687490]; NUP155 (BioGRID) [PMID 32687490]; NUP205 (BioGRID) [PMID 32687490]; NUP214 (BioGRID) [PMID 32687490]; NUP50 (BioGRID) [PMID 32687490]; NUP93 (BioGRID) [PMID 32687490]; NUP98 (BioGRID) [PMID 32687490]; NXF1 (BioGRID) [PMID 32687490]; OCIAD1 (BioGRID) [PMID 32687490]; OGT (BioGRID) [PMID 32994395].
HSPA7 interacts with OLA1 (BioGRID) [PMID 32687490]; OPTN (BioGRID) [PMID 32687490]; OR10A4 (BioGRID) [PMID 33961781]; OSBPL10 (BioGRID) [PMID 32687490]; OTUB1 (BioGRID) [PMID 26752685]; OTUD5 (BioGRID) [PMID 33961781]; OXR1 (BioGRID) [PMID 33961781]; OXSR1 (BioGRID) [PMID 32687490, 33961781]; P4HA1 (BioGRID) [PMID 32687490]; PA2G4 (BioGRID) [PMID 19037095]; PABPC1 (BioGRID) [PMID 32687490, 35831314]; PABPC4 (BioGRID) [PMID 35831314]; PABPN1 (BioGRID) [PMID 35831314]; PACSIN1 (BioGRID) [PMID 19041431]; PACSIN2 (BioGRID) [PMID 19041431]; PACSIN3 (BioGRID) [PMID 19041431]; PAFAH1B1 (BioGRID) [PMID 32687490]; PAGE4 (BioGRID) [PMID 32698014]; PAICS (BioGRID) [PMID 32687490]; PAIP1 (BioGRID) [PMID 32687490]; PAK1 (IntAct/BioGRID) [PMID 31980649]; PAK2 (BioGRID) [PMID 33961781]; PALLD (BioGRID) [PMID 32687490, 33961781]; PALS1 (BioGRID) [PMID 33961781]; PAN2 (BioGRID) [PMID 23398456].
HSPA7 interacts with PARP1 (BioGRID) [PMID 27787517, 32687490]; PARP10 (BioGRID) [PMID 32687490]; PATL1 (BioGRID) [PMID 33961781]; PAWR (BioGRID) [PMID 32687490]; PAXIP1 (BioGRID) [PMID 33961781]; PAXX (BioGRID) [PMID 32687490]; PC (BioGRID) [PMID 32687490]; PCBP1 (BioGRID) [PMID 32687490, 35102251]; PCBP2 (BioGRID) [PMID 32687490]; PCCA (BioGRID) [PMID 32687490]; PCDH7 (BioGRID) [PMID 36762613]; PCMT1 (BioGRID) [PMID 32687490]; PCNP (BioGRID) [PMID 32687490]; PCYOX1 (BioGRID) [PMID 32687490]; PDAP1 (BioGRID) [PMID 32687490]; PDCD11 (BioGRID) [PMID 32687490]; PDE12 (BioGRID) [PMID 32687490]; PDGFRA (BioGRID) [PMID 35384245]; PDGFRB (BioGRID) [PMID 35384245]; PDHB (BioGRID) [PMID 32687490]; PDIA3 (BioGRID) [PMID 32687490, 33957083, 35831314]; PDIA4 (BioGRID) [PMID 32687490]; PDLIM4 (BioGRID) [PMID 32687490]; PDLIM5 (BioGRID) [PMID 33961781, 35831314]; PDLIM7 (BioGRID) [PMID 32687490].
HSPA7 interacts with PDPK1 (BioGRID) [PMID 31980649]; PDPR (BioGRID) [PMID 32687490]; PEBP1 (BioGRID) [PMID 32687490]; PELI3 (BioGRID) [PMID 33961781]; PELO (BioGRID) [PMID 32687490]; PELP1 (BioGRID) [PMID 32687490]; PEX11B (BioGRID) [PMID 32687490]; PEX14 (BioGRID) [PMID 32687490]; PEX5 (BioGRID) [PMID 33961781]; PFKL (BioGRID) [PMID 35831314]; PGAM1 (BioGRID) [PMID 32687490]; PGAM5 (BioGRID) [PMID 16169070]; PGD (BioGRID) [PMID 32687490]; PGK1 (BioGRID) [PMID 32687490]; PGR (BioGRID) [PMID 11809754]; PHACTR4 (BioGRID) [PMID 33961781]; PHB1 (BioGRID) [PMID 27025967, 32687490]; PHF6 (BioGRID) [PMID 32687490]; PHGDH (BioGRID) [PMID 32687490]; PHLPP1 (BioGRID) [PMID 33397691]; PI4KB (BioGRID) [PMID 33961781]; PIAS1 (BioGRID) [PMID 34537242]; PIH1D1 (BioGRID) [PMID 28515276]; PIK3C3 (BioGRID) [PMID 23569248]; PIK3R2 (BioGRID) [PMID 19380743].
HSPA7 interacts with PINK1 (BioGRID) [PMID 23885119, 31300519]; PIP5K1A (BioGRID) [PMID 32687490]; PITHD1 (BioGRID) [PMID 33961781]; PITPNB (BioGRID) [PMID 32687490]; PKM (BioGRID) [PMID 32687490, 34951719]; PKP1 (BioGRID) [PMID 32687490]; PLAA (BioGRID) [PMID 32687490]; PLCD4 (BioGRID) [PMID 33961781]; PLD2 (BioGRID) [PMID 35007762]; PLD3 (BioGRID) [PMID 35007762]; PLD5 (BioGRID) [PMID 35007762]; PLD6 (BioGRID) [PMID 35007762]; PLEKHA4 (BioGRID) [PMID 31091453]; PLG (BioGRID) [PMID 17206383]; PLIN3 (BioGRID) [PMID 32687490]; PLK4 (BioGRID) [PMID 36736316]; PLOD1 (BioGRID) [PMID 35831314]; PLRG1 (BioGRID) [PMID 32687490]; PML (BioGRID) [PMID 34795231]; PNPLA5 (BioGRID) [PMID 33961781]; POC5 (BioGRID) [PMID 33961781]; PODXL (BioGRID) [PMID 32687490]; POLDIP3 (BioGRID) [PMID 32687490]; POLR2M (BioGRID) [PMID 33961781]; POT1 (BioGRID) [PMID 21044950].
HSPA7 interacts with PPA1 (BioGRID) [PMID 35831314]; PPARG (BioGRID) [PMID 30699358]; PPIA (BioGRID) [PMID 25678563, 32687490]; PPID (BioGRID) [PMID 21146485, 32687490]; PPIP5K2 (BioGRID) [PMID 33961781]; PPL (BioGRID) [PMID 32687490]; PPP1CB (BioGRID) [PMID 35831314]; PPP1R12A (BioGRID) [PMID 33961781, 35831314]; PPP1R2 (BioGRID) [PMID 33961781]; PPP2CA (BioGRID) [PMID 32687490]; PPP2R1A (BioGRID) [PMID 23443559, 32687490, 35831314]; PPP5C (BioGRID) [PMID 21360678, 32687490]; PPP6C (BioGRID) [PMID 27684187]; PPP6R1 (BioGRID) [PMID 33961781]; PPP6R2 (BioGRID) [PMID 33961781]; PPT1 (BioGRID) [PMID 26217791]; PPWD1 (BioGRID) [PMID 33961781]; PRC1 (BioGRID) [PMID 31586073]; PRDX2 (BioGRID) [PMID 32687490]; PRDX4 (BioGRID) [PMID 32687490]; PRDX6 (BioGRID) [PMID 32687490]; PRKAG1 (BioGRID) [PMID 32687490]; PRKAR2A (BioGRID) [PMID 32687490, 35831314]; PRKCA (BioGRID) [PMID 31980649, 35831314]; PRKCE (BioGRID) [PMID 31980649].
HSPA7 interacts with PRKCG (IntAct/BioGRID) [PMID 31980649]; PRKCI (IntAct/BioGRID) [PMID 31980649]; PRKCSH (BioGRID) [PMID 32687490]; PRKCZ (IntAct/BioGRID) [PMID 31980649]; PRKN (BioGRID) [PMID 12150907, 24244333, 32929329, 35256949, 35509820, 35987950]; PRMT1 (BioGRID) [PMID 34728620]; PRMT8 (BioGRID) [PMID 18320585]; PROCR (BioGRID) [PMID 32687490]; PRPF19 (BioGRID) [PMID 35831314]; PRPF40A (BioGRID) [PMID 32687490]; PRPF8 (BioGRID) [PMID 28515276, 32687490]; PRPH (BioGRID) [PMID 34079125]; PRRC2C (BioGRID) [PMID 33961781]; PRUNE1 (BioGRID) [PMID 33961781]; PRXL2A (BioGRID) [PMID 33961781]; PSMA3 (BioGRID) [PMID 30009671]; PSMA4 (BioGRID) [PMID 32687490]; PSMA5 (BioGRID) [PMID 32687490]; PSMB1 (BioGRID) [PMID 32687490]; PSMB2 (BioGRID) [PMID 32723828]; PSMB3 (BioGRID) [PMID 32687490]; PSMC3 (BioGRID) [PMID 35831314]; PSMC4 (BioGRID) [PMID 32687490]; PSMC5 (BioGRID) [PMID 27477512, 32687490]; PSMC6 (BioGRID) [PMID 35831314].
HSPA7 interacts with PSMD10 (BioGRID) [PMID 35831314]; PSMD11 (BioGRID) [PMID 32687490, 35831314]; PSMD12 (BioGRID) [PMID 32687490]; PSMD13 (BioGRID) [PMID 35831314]; PSMD14 (BioGRID) [PMID 28821611, 30745168, 32723828, 35530310]; PSMD2 (BioGRID) [PMID 32687490]; PSMD4 (BioGRID) [PMID 27114451, 32687490]; PSMD6 (BioGRID) [PMID 35831314]; PSMD8 (BioGRID) [PMID 32687490]; PSME1 (BioGRID) [PMID 32687490]; PSME3 (BioGRID) [PMID 32687490, 35831314]; PSME3IP1 (BioGRID) [PMID 32687490]; PSTPIP1 (BioGRID) [PMID 19041431]; PTEN (BioGRID) [PMID 21532586]; PTGES3L-AARSD1 (BioGRID) [PMID 32687490]; PTGR1 (BioGRID) [PMID 32687490]; PTK2 (BioGRID) [PMID 33961781]; PTK6 (BioGRID) [PMID 31980649]; PTMA (BioGRID) [PMID 30719818]; PTPN11 (BioGRID) [PMID 35831314]; PTPN12 (BioGRID) [PMID 31980649, 32687490]; PTPN13 (BioGRID) [PMID 33961781]; PTPN23 (BioGRID) [PMID 32687490, 33961781]; PTPRF (BioGRID) [PMID 25458010]; PTRH2 (BioGRID) [PMID 32687490].
HSPA7 interacts with PUM1 (BioGRID) [PMID 33961781]; PXN (IntAct/BioGRID) [PMID 14718530, 31980649]; PYCR2 (BioGRID) [PMID 33957083]; PYGB (BioGRID) [PMID 32687490]; QARS1 (BioGRID) [PMID 35831314]; QKI (BioGRID) [PMID 33961781]; QRICH1 (BioGRID) [PMID 33961781]; QSER1 (BioGRID) [PMID 33961781]; R3HDM1 (BioGRID) [PMID 33961781]; RAB11A (BioGRID) [PMID 29568061]; RAB11B (BioGRID) [PMID 32687490]; RAB14 (BioGRID) [PMID 32687490]; RAB34 (BioGRID) [PMID 32687490]; RAB35 (BioGRID) [PMID 32687490]; RAB3B (BioGRID) [PMID 34079125]; RAB7A (BioGRID) [PMID 32687490]; RAB9A (BioGRID) [PMID 29568061]; RABGAP1 (BioGRID) [PMID 32687490]; RAC1 (BioGRID) [PMID 32687490]; RACK1 (BioGRID) [PMID 32687490]; RAD18 (BioGRID) [PMID 27377895, 31076518, 32687490, 33961781]; RAD21 (BioGRID) [PMID 32687490]; RAD23A (BioGRID) [PMID 32687490]; RAD23B (BioGRID) [PMID 27114451]; RAF1 (BioGRID) [PMID 31980649].
HSPA7 interacts with RAI14 (BioGRID) [PMID 32687490]; RAN (BioGRID) [PMID 32687490, 35831314]; RANBP1 (BioGRID) [PMID 32687490]; RANBP3 (BioGRID) [PMID 32687490]; RANBP9 (BioGRID) [PMID 34383978]; RANGAP1 (BioGRID) [PMID 32687490]; RAP2B (BioGRID) [PMID 32687490]; RAPGEF2 (BioGRID) [PMID 20936779]; RAPGEF6 (BioGRID) [PMID 33961781]; RARA (BioGRID) [PMID 32687490, 34079125]; RARS1 (BioGRID) [PMID 35831314]; RASA1 (BioGRID) [PMID 31980649]; RASAL2 (BioGRID) [PMID 33961781]; RAVER1 (BioGRID) [PMID 33961781]; RBBP5 (BioGRID) [PMID 31076518]; RBM11 (BioGRID) [PMID 32687490]; RBM12 (BioGRID) [PMID 33961781]; RBM14 (BioGRID) [PMID 32687490, 35271311]; RBM15 (BioGRID) [PMID 33961781]; RBM17 (BioGRID) [PMID 32687490]; RBM39 (BioGRID) [PMID 28302793, 32687490]; RBM45 (BioGRID) [PMID 26979993]; RBMS2 (BioGRID) [PMID 32687490]; RBMX (BioGRID) [PMID 32687490]; RBP1 (BioGRID) [PMID 32687490].
HSPA7 interacts with RBX1 (BioGRID) [PMID 12481031, 30349055, 35831314]; RC3H1 (BioGRID) [PMID 30209976, 33961781]; RC3H2 (BioGRID) [PMID 30209976]; RCC2 (BioGRID) [PMID 32687490]; RCCD1 (BioGRID) [PMID 33961781]; RCL1 (BioGRID) [PMID 32687490]; RCOR1 (BioGRID) [PMID 34709266, 35831314]; RCOR3 (BioGRID) [PMID 35831314]; RDH11 (BioGRID) [PMID 32687490]; RECQL (BioGRID) [PMID 32687490]; RECQL4 (BioGRID) [PMID 29229926, 34921745]; REEP5 (BioGRID) [PMID 34079125]; RELA (BioGRID) [PMID 24175631, 32687490, 33961781]; REST (BioGRID) [PMID 27976729]; REXO2 (BioGRID) [PMID 32687490]; RFC2 (BioGRID) [PMID 32687490]; RFC4 (BioGRID) [PMID 32687490]; RFC5 (BioGRID) [PMID 32687490]; RHOA (BioGRID) [PMID 12490434, 31980649]; RHOF (BioGRID) [PMID 33961781]; RIN3 (BioGRID) [PMID 32552912]; RIOK1 (BioGRID) [PMID 21081503]; RIPK1 (BioGRID) [PMID 33961781]; RMDN1 (BioGRID) [PMID 32687490]; RMI1 (BioGRID) [PMID 33961781].
HSPA7 interacts with RMND5A (BioGRID) [PMID 29911972]; RNASEH2A (BioGRID) [PMID 33961781]; RNF113A (BioGRID) [PMID 35819319]; RNF167 (BioGRID) [PMID 32687490]; RNF2 (BioGRID) [PMID 24457600]; RNF207 (BioGRID) [PMID 25281747]; RNF208 (BioGRID) [PMID 31862882]; RNF213 (BioGRID) [PMID 32687490]; RNF25 (BioGRID) [PMID 33961781]; RNF31 (BioGRID) [PMID 27545878, 33961781]; RNF43 (BioGRID) [PMID 35676246]; RNF7 (BioGRID) [PMID 35831314]; RNF8 (BioGRID) [PMID 35831895]; RO60 (BioGRID) [PMID 35831314]; ROCK1 (BioGRID) [PMID 32687490]; ROR1 (BioGRID) [PMID 35384245]; ROR2 (BioGRID) [PMID 35384245]; ROS1 (BioGRID) [PMID 35384245]; RPL10 (BioGRID) [PMID 32687490]; RPL10A (BioGRID) [PMID 32687490]; RPL12 (BioGRID) [PMID 32687490]; RPL13A (BioGRID) [PMID 32687490]; RPL18A (BioGRID) [PMID 32687490]; RPL19 (BioGRID) [PMID 32687490]; RPL22 (BioGRID) [PMID 32687490].
HSPA7 interacts with RPL23 (BioGRID) [PMID 32687490]; RPL23A (BioGRID) [PMID 32687490]; RPL26 (BioGRID) [PMID 32687490]; RPL27 (BioGRID) [PMID 32687490]; RPL27A (BioGRID) [PMID 32687490]; RPL28 (BioGRID) [PMID 32687490]; RPL35A (BioGRID) [PMID 32687490]; RPL36AL (BioGRID) [PMID 32687490]; RPL38 (BioGRID) [PMID 32687490]; RPL5 (BioGRID) [PMID 32687490]; RPL9 (BioGRID) [PMID 32687490]; RPL9P7 (BioGRID) [PMID 32687490]; RPL9P8 (BioGRID) [PMID 32687490]; RPLP0 (BioGRID) [PMID 35831314]; RPN1 (BioGRID) [PMID 34079125]; RPN2 (BioGRID) [PMID 32687490, 34079125]; RPRD1B (BioGRID) [PMID 32687490]; RPRD2 (BioGRID) [PMID 33961781]; RPS10 (BioGRID) [PMID 32687490]; RPS11 (BioGRID) [PMID 32687490]; RPS19 (BioGRID) [PMID 32687490]; RPS20 (BioGRID) [PMID 32687490]; RPS21 (BioGRID) [PMID 32687490]; RPS23 (BioGRID) [PMID 32687490]; RPS24 (BioGRID) [PMID 32687490].
HSPA7 interacts with RPS26 (BioGRID) [PMID 32687490]; RPS3 (BioGRID) [PMID 35831314]; RPS3A (BioGRID) [PMID 35831314]; RPS5 (BioGRID) [PMID 32687490]; RPS6KA1 (BioGRID) [PMID 31980649]; RPS6KA3 (BioGRID) [PMID 31980649]; RPS6KB2 (BioGRID) [PMID 25324306]; RPS7 (BioGRID) [PMID 32687490]; RPS9 (BioGRID) [PMID 35831314]; RREB1 (BioGRID) [PMID 35831314]; RRM1 (BioGRID) [PMID 32687490]; RRM2 (BioGRID) [PMID 33961781]; RRM2B (BioGRID) [PMID 32687490]; RRP12 (BioGRID) [PMID 32687490]; RRP1B (BioGRID) [PMID 32687490]; RSL1D1 (BioGRID) [PMID 32687490]; RTCA (BioGRID) [PMID 32687490]; RTCB (BioGRID) [PMID 32687490]; RTF1 (BioGRID) [PMID 33961781]; RTN4 (BioGRID) [PMID 32687490]; RUFY1 (BioGRID) [PMID 33961781, 36282215]; RUNX1 (BioGRID) [PMID 28533407]; RUVBL1 (BioGRID) [PMID 32687490]; RUVBL2 (BioGRID) [PMID 32687490]; RYK (BioGRID) [PMID 35384245].
HSPA7 interacts with S100A11 (BioGRID) [PMID 32687490]; S100A2 (BioGRID) [PMID 35831314]; S100A8 (BioGRID) [PMID 32687490]; SAE1 (BioGRID) [PMID 25027693]; SAP30BP (BioGRID) [PMID 32687490]; SCAMP2 (BioGRID) [PMID 32687490]; SCARB2 (BioGRID) [PMID 32687490]; SCCPDH (BioGRID) [PMID 32687490]; SCFD1 (BioGRID) [PMID 32687490]; SCYL2 (BioGRID) [PMID 33961781]; SDC4 (BioGRID) [PMID 32687490]; SEC16A (BioGRID) [PMID 32687490]; SEC22B (BioGRID) [PMID 32687490]; SEC31A (BioGRID) [PMID 32687490]; SEC61B (BioGRID) [PMID 32687490]; SENP2 (BioGRID) [PMID 29969578]; SEPTIN11 (BioGRID) [PMID 32687490]; SEPTIN2 (BioGRID) [PMID 32687490]; SEPTIN9 (BioGRID) [PMID 32687490]; SERPINB12 (BioGRID) [PMID 32687490]; SERPINB13 (BioGRID) [PMID 32687490]; SET (BioGRID) [PMID 32687490]; SETD1A (BioGRID) [PMID 29474905, 31076518]; SETDB1 (BioGRID) [PMID 32687490]; SF1 (BioGRID) [PMID 32687490, 33961781].
HSPA7 interacts with SF3A1 (BioGRID) [PMID 32687490]; SF3B1 (BioGRID) [PMID 32687490]; SF3B2 (BioGRID) [PMID 32687490]; SF3B4 (BioGRID) [PMID 32687490]; SF3B6 (BioGRID) [PMID 32687490]; SGCG (BioGRID) [PMID 23414517]; SGTA (BioGRID) [PMID 35543156]; SH2D1B (BioGRID) [PMID 25814554]; SH3BGRL (BioGRID) [PMID 31980649]; SH3KBP1 (BioGRID) [PMID 31980649]; SHC1 (BioGRID) [PMID 19380743, 24189400, 31980649]; SHMT2 (BioGRID) [PMID 32687490]; SHTN1 (BioGRID) [PMID 33961781]; SIK2 (BioGRID) [PMID 33961781]; SIN3A (BioGRID) [PMID 32687490]; SIN3B (BioGRID) [PMID 32687490]; SIRPA (BioGRID) [PMID 19299420]; SKA3 (BioGRID) [PMID 32687490, 33961781]; SLC12A3 (BioGRID) [PMID 23482560]; SLC13A1 (BioGRID) [PMID 18407958]; SLC16A1 (BioGRID) [PMID 32687490]; SLC1A4 (BioGRID) [PMID 32687490]; SLC20A1 (BioGRID) [PMID 32687490]; SLC25A11 (BioGRID) [PMID 32687490]; SLC25A3 (BioGRID) [PMID 32687490].
HSPA7 interacts with SLC27A3 (BioGRID) [PMID 28514442]; SLC2A8 (BioGRID) [PMID 33961781]; SLC39A14 (BioGRID) [PMID 32687490]; SLC3A2 (BioGRID) [PMID 32687490]; SLC5A1 (BioGRID) [PMID 12082088]; SLC6A4 (BioGRID) [PMID 25202009]; SLC7A5 (BioGRID) [PMID 32687490]; SLK (BioGRID) [PMID 33961781]; SMAP1 (BioGRID) [PMID 32687490, 33961781]; SMAP2 (BioGRID) [PMID 33961781]; SMARCC1 (BioGRID) [PMID 32687490]; SMC4 (BioGRID) [PMID 32687490]; SMG7 (BioGRID) [PMID 33961781]; SMURF1 (BioGRID) [PMID 23184937]; SNAP29 (BioGRID) [PMID 32687490]; SNCA (BioGRID) [PMID 19875982, 31980649]; SNCB (BioGRID) [PMID 19875982]; SND1 (BioGRID) [PMID 32687490]; SNIP1 (BioGRID) [PMID 30404004]; SNRPA1 (BioGRID) [PMID 32687490]; SNRPD2 (BioGRID) [PMID 32687490]; SNRPD3 (BioGRID) [PMID 32687490]; SNRPE (BioGRID) [PMID 32687490]; SNW1 (BioGRID) [PMID 32687490]; SNX1 (BioGRID) [PMID 32687490].
HSPA7 interacts with SOCS1 (BioGRID) [PMID 31980649]; SOD1 (BioGRID) [PMID 32687490]; SON (BioGRID) [PMID 32687490]; SOX9 (BioGRID) [PMID 11356186]; SPAG1 (BioGRID) [PMID 32687490, 33961781]; SPART (BioGRID) [PMID 32687490]; SPDL1 (BioGRID) [PMID 30258100]; SPEN (BioGRID) [PMID 33961781]; SPOP (BioGRID) [PMID 32905556]; SPRTN (BioGRID) [PMID 23042605, 33567341]; SQLE (BioGRID) [PMID 32687490]; SQSTM1 (BioGRID) [PMID 33545068, 34079125]; SRA1 (BioGRID) [PMID 35831314]; SRC (BioGRID) [PMID 31980649]; SREK1 (BioGRID) [PMID 32687490]; SRP54 (BioGRID) [PMID 32687490]; SRRM1 (BioGRID) [PMID 32687490]; SRRM2 (BioGRID) [PMID 16159877, 22939629]; SRSF10 (BioGRID) [PMID 32687490]; SRSF2 (BioGRID) [PMID 22939629]; SSB (BioGRID) [PMID 32687490]; SSBP1 (BioGRID) [PMID 32687490]; SSR1 (BioGRID) [PMID 32687490, 34079125]; ST13 (BioGRID) [PMID 8887650, 23414517, 32687490, 33957083]; STAM (BioGRID) [PMID 33961781].
HSPA7 interacts with STAM2 (BioGRID) [PMID 33961781]; STAT1 (BioGRID) [PMID 32687490]; STAU1 (BioGRID) [PMID 23125841, 30948266, 32687490]; STAU2 (BioGRID) [PMID 32687490]; STIP1 (BIND/BioGRID) [PMID 11413142, 15782202, 23414517, 26344197, 32687490, 33239621 and 3 more]; STK11 (BioGRID) [PMID 14676191]; STK4 (IntAct) [PMID 23386615]; STOML2 (BioGRID) [PMID 22939629, 32687490]; STT3A (BioGRID) [PMID 32687490]; STUB1 (BioGRID) [PMID 10330192, 12150907, 16275660, 22939629, 23271055, 23904609 and 9 more]; STXBP4 (BioGRID) [PMID 33961781]; STYK1 (BioGRID) [PMID 35384245]; SUGT1 (BioGRID) [PMID 32687490]; SULT1C4 (BioGRID) [PMID 30021884]; SUMO2 (BioGRID) [PMID 19394292, 32687490, 32786267]; SUPT16H (BioGRID) [PMID 32687490]; SUPT5H (BioGRID) [PMID 32687490]; SUPT6H (BioGRID) [PMID 33961781]; SUZ12 (BioGRID) [PMID 24457600]; SWAP70 (BioGRID) [PMID 32687490]; SYNCRIP (BioGRID) [PMID 35831314]; SYNE3 (BioGRID) [PMID 34079125]; SYNRG (BioGRID) [PMID 33961781]; TAB1 (BioGRID) [PMID 33961781]; TAB2 (BioGRID) [PMID 33961781].
HSPA7 interacts with TACC3 (BioGRID) [PMID 32687490, 33961781]; TAF15 (BioGRID) [PMID 29884807]; TAGLN (BioGRID) [PMID 32687490]; TAGLN2 (BioGRID) [PMID 32687490]; TALDO1 (BioGRID) [PMID 32687490]; TARDBP (BioGRID) [PMID 32687490]; TBC1D5 (BioGRID) [PMID 32687490]; TBCA (BioGRID) [PMID 32687490]; TBCB (BioGRID) [PMID 32687490]; TBCE (BioGRID) [PMID 33961781]; TBL1XR1 (BioGRID) [PMID 32687490]; TBL2 (BioGRID) [PMID 32687490]; TBX3 (BioGRID) [PMID 27684187]; TBX5 (BioGRID) [PMID 35182466]; TCAF1 (BioGRID) [PMID 32687490]; TCEAL4 (BioGRID) [PMID 32687490]; TCERG1 (BioGRID) [PMID 15456888]; TCF20 (BioGRID) [PMID 33961781]; TCOF1 (BioGRID) [PMID 32687490]; TECR (BioGRID) [PMID 32687490]; TEK (BioGRID) [PMID 35384245]; TERT (BioGRID) [PMID 20959453]; TET2 (BioGRID) [PMID 29735542]; TFCP2 (BioGRID) [PMID 31501420]; TGFB1 (BioGRID) [PMID 27684187].
HSPA7 interacts with TGM1 (BioGRID) [PMID 32687490]; TGM2 (BioGRID) [PMID 21988832]; TGOLN2 (BioGRID) [PMID 29568061]; THRAP3 (BioGRID) [PMID 32687490]; THUMPD1 (BioGRID) [PMID 32687490]; TIPRL (BioGRID) [PMID 32687490]; TJP1 (BioGRID) [PMID 32687490]; TK1 (BioGRID) [PMID 32687490]; TLE1 (BioGRID) [PMID 33961781]; TLE2 (BioGRID) [PMID 33961781, 37689310]; TLE4 (BioGRID) [PMID 33961781]; TLN1 (BioGRID) [PMID 32687490, 33961781]; TMED1 (BioGRID) [PMID 32687490]; TMEM109 (BioGRID) [PMID 32687490]; TMPO (BioGRID) [PMID 32687490]; TMX1 (BioGRID) [PMID 32687490]; TNIK (BioGRID) [PMID 33961781]; TNIP2 (BioGRID) [PMID 27609421]; TNK2 (BioGRID) [PMID 31980649]; TNPO1 (BioGRID) [PMID 32687490]; TNS3 (BioGRID) [PMID 32687490]; TOLLIP (BioGRID) [PMID 33545068]; TOM1 (BioGRID) [PMID 32687490]; TOM1L1 (BioGRID) [PMID 33961781]; TOMM34 (BioGRID) [PMID 32687490].
HSPA7 interacts with TOMM70 (BioGRID) [PMID 23414517, 32687490]; TOP2A (BioGRID) [PMID 32687490]; TOR1AIP1 (BioGRID) [PMID 32687490]; TP53 (BioGRID) [PMID 7954368, 8729618, 23443559, 25144556, 25241761, 31152661 and 1 more]; TP53BP1 (BioGRID) [PMID 29656893, 32687490]; TPD52 (BioGRID) [PMID 32687490]; TPD52L2 (BioGRID) [PMID 32687490, 33961781]; TPI1 (BioGRID) [PMID 32687490]; TPM2 (BioGRID) [PMID 32687490]; TRAF3IP1 (BioGRID) [PMID 20391533]; TRIM25 (BioGRID) [PMID 24399297, 29117863]; TRIM29 (BioGRID) [PMID 26381412]; TRIM31 (BioGRID) [PMID 34650049]; TRIM32 (BioGRID) [PMID 32687490]; TRIM36 (BioGRID) [PMID 34079125]; TRIM37 (BioGRID) [PMID 33194618]; TRIM38 (BioGRID) [PMID 21988832, 23414517]; TRIM67 (BioGRID) [PMID 36215168]; TRIP10 (BioGRID) [PMID 32687490]; TRIP6 (BioGRID) [PMID 32687490]; TSFM (BioGRID) [PMID 32687490]; TTC1 (BioGRID) [PMID 32687490, 33961781]; TTC28 (BioGRID) [PMID 33961781]; TTN (BioGRID) [PMID 23414517]; TTYH3 (BioGRID) [PMID 32687490].
HSPA7 interacts with TUBA4A (BioGRID) [PMID 22863883]; TUBB (BioGRID) [PMID 22863883, 32687490]; TUBB4A (BioGRID) [PMID 32687490]; TUBG1 (BioGRID) [PMID 23443559]; TUBGCP2 (BioGRID) [PMID 23443559]; TUBGCP3 (BioGRID) [PMID 23443559]; TUBGCP4 (BioGRID) [PMID 23443559]; TUFM (BioGRID) [PMID 35831314]; TWF1 (BioGRID) [PMID 32687490]; TWF2 (BioGRID) [PMID 32687490]; TXN (BioGRID) [PMID 35831314]; TXNDC5 (BioGRID) [PMID 32687490]; TXNIP (BioGRID) [PMID 27437069, 31669268]; TXNRD1 (BioGRID) [PMID 32687490]; TYRO3 (BioGRID) [PMID 35384245]; U2AF2 (BioGRID) [PMID 26641092]; UAP1 (BioGRID) [PMID 32687490]; UBA1 (BioGRID) [PMID 32687490]; UBA5 (BioGRID) [PMID 32687490]; UBA6 (BioGRID) [PMID 32687490]; UBAP2 (BioGRID) [PMID 32687490, 33961781]; UBAP2L (BioGRID) [PMID 32687490]; UBASH3A (BioGRID) [PMID 31659016]; UBASH3B (BioGRID) [PMID 19380743]; UBE2D3 (BioGRID) [PMID 32401531].
HSPA7 interacts with UBE2K (BioGRID) [PMID 32687490]; UBE2M (BioGRID) [PMID 28581483, 33961781]; UBE2N (BioGRID) [PMID 32687490]; UBE2O (BioGRID) [PMID 32687490]; UBE2R2 (BioGRID) [PMID 32687490]; UBE2T (BioGRID) [PMID 32687490]; UBE2Z (BioGRID) [PMID 32687490]; UBE3A (BioGRID) [PMID 22645313]; UBL4A (BioGRID) [PMID 23246001]; UBQLN2 (BioGRID) [PMID 27477512, 30442662, 36423739]; UBR1 (BioGRID) [PMID 32687490]; UBR4 (BioGRID) [PMID 33957083]; UBXN11 (IntAct/BioGRID) [PMID 26186194, 28514442, 33961781]; UBXN6 (BioGRID) [PMID 22337587]; UCHL3 (BioGRID) [PMID 30559450]; UFL1 (BioGRID) [PMID 32807901]; UFM1 (BioGRID) [PMID 32687490]; UGP2 (BioGRID) [PMID 32687490]; UHRF1 (BioGRID) [PMID 27489107]; UPF1 (BioGRID) [PMID 32687490, 35271311]; UPK1A (BioGRID) [PMID 33961781]; USO1 (BioGRID) [PMID 32687490]; USP10 (BioGRID) [PMID 32382008]; USP11 (BioGRID) [PMID 31504778, 33567341]; USP14 (BioGRID) [PMID 32687490].
HSPA7 interacts with USP19 (BioGRID) [PMID 32687490]; USP24 (BioGRID) [PMID 33961781]; USP43 (BioGRID) [PMID 30135474]; USP5 (BioGRID) [PMID 32687490]; USP50 (BioGRID) [PMID 20930503]; USP9X (BioGRID) [PMID 32687490]; VARS1 (BioGRID) [PMID 32687490]; VASP (BioGRID) [PMID 32687490]; VAT1 (BioGRID) [PMID 32687490]; VBP1 (BioGRID) [PMID 32687490]; VCAM1 (BioGRID) [PMID 19738201]; VCP (BioGRID) [PMID 23383273, 32687490, 35562734]; VHL (BioGRID) [PMID 14636579]; VIM (BioGRID) [PMID 32687490]; VIRMA (BioGRID) [PMID 29507755]; VPS25 (BioGRID) [PMID 33961781]; VPS26A (BioGRID) [PMID 32687490]; VPS28 (BioGRID) [PMID 32687490]; VPS29 (BioGRID) [PMID 32687490]; VRK3 (BioGRID) [PMID 28927264]; VWCE (BioGRID) [PMID 28514442, 33961781]; WASHC1 (BioGRID) [PMID 33961781]; WBP11 (BioGRID) [PMID 32687490]; WBP2 (BioGRID) [PMID 32687490]; WDHD1 (BioGRID) [PMID 33961781].
HSPA7 interacts with WDR1 (BioGRID) [PMID 32687490]; WDR35 (BioGRID) [PMID 33961781]; WDR5 (BioGRID) [PMID 33022573]; WDR76 (BioGRID) [PMID 27248496, 31353912]; WDTC1 (BioGRID) [PMID 37689310]; WNK1 (BioGRID) [PMID 32687490, 33961781]; WNK3 (BioGRID) [PMID 33961781]; WTAP (IntAct/BioGRID) [PMID 29507755]; WWOX (BioGRID) [PMID 24550385, 32687490]; WWP2 (BioGRID) [PMID 31048545, 33961781]; XAB2 (BioGRID) [PMID 32687490]; XIAP (BioGRID) [PMID 29255093]; XPO7 (BioGRID) [PMID 32687490]; XRCC6 (BioGRID) [PMID 32687490]; YAP1 (BioGRID) [PMID 27684187, 31501420, 33961781]; YBX1 (BioGRID) [PMID 22939629, 35831314]; YES1 (BioGRID) [PMID 31980649]; YKT6 (BioGRID) [PMID 32687490]; YTHDF1 (BioGRID) [PMID 33961781]; YWHAB (BioGRID) [PMID 15324660]; YWHAE (BioGRID) [PMID 17979178]; YWHAG (BioGRID) [PMID 15324660]; YWHAH (BioGRID) [PMID 32687490]; YWHAQ (BioGRID) [PMID 32687490]; YWHAZ (BioGRID) [PMID 15324660, 32687490].
HSPA7 interacts with ZBTB18 (BioGRID) [PMID 36414381]; ZBTB33 (BioGRID) [PMID 32687490]; ZBTB7A (BioGRID) [PMID 26446488]; ZC2HC1A (BioGRID) [PMID 32687490]; ZC3H11A (BioGRID) [PMID 32687490]; ZC3H15 (BioGRID) [PMID 32687490]; ZC3H18 (BioGRID) [PMID 29298432]; ZC3HAV1 (BioGRID) [PMID 32687490]; ZEB1 (BioGRID) [PMID 34462429]; ZFYVE19 (BioGRID) [PMID 32687490]; ZMYM2 (BioGRID) [PMID 35831314]; ZNF217 (BioGRID) [PMID 35831314]; ZNF318 (BioGRID) [PMID 33961781]; ZNF330 (BioGRID) [PMID 32687490]; ZNF384 (BioGRID) [PMID 32687490]; ZNF503 (BioGRID) [PMID 33961781]; ZNF598 (BioGRID) [PMID 28685749]; ZNF703 (BioGRID) [PMID 33961781]; ZRANB1 (BioGRID) [PMID 35944360]; ZRANB2 (BioGRID) [PMID 32687490]; ZSWIM7 (BioGRID) [PMID 33961781]; ZUP1 (BioGRID) [PMID 29563501]; ZYX (BioGRID) [PMID 32687490].